Transcription factor: GBX1 (gastrulation brain homeobox 1)
Species: Homo sapiens
Database: ChEA3, Enrichr query co-occurrence library
Content: the 300 genes that most often appear with the factor in gene lists submitted for enrichment analysis

Co-occurring genes (293):
EGR2, GBX2, CACNA1A, LMX1B, LHX2, EMX1, ATF3, EN2, TBX1, CHD6, EOMES, POU4F1, ANK1, EGR1, TINAGL1, EGR3, PAX6, NEUROG2, BARHL2, MAFB, NR5A1, MNX1, NPPC, HOOK2, SLC6A2,
FOS, GATA4, RHBDL3, MRTFA, PAX7, MSX1, DLX2, CADPS2, FOSB, EN1, CELSR1, LOXL2, UNCX, FOXB1, LPAR1, FOXA1, SOX8, ONECUT2, BHLHE40, ONECUT1, TBR1, HOXD8, ADRA2C, LHX6, PAX2,
GATA3, FZD9, FOXC1, GDNF, NR4A1, EVX1, FOXC2, PAX5, SP8, RUNX1, ALX4, MMP25, LEF1, FOXN4, GATA2, FOXQ1, SCRT1, GFI1, WNT11, AURKB, PTP4A3, EBF3, HNF1B, FGFR3, NR4A2,
HOXD9, PDE10A, INSM1, AJAP1, NFATC1, MECOM, PLPPR3, PITX2, EGR4, BARX1, CYP26A1, EMX2, HOXD11, HOXD10, LHX8, S100G, DLX3, ESRRB, LHX4, NR4A3, GSX1, HOXB9, NR2F1, POU3F3, SHOX2,
LHFPL3, WNT4, FOXD3, DMRTA2, CDX2, FOXD1, NOL3, LBX1, GAD1, ZIC2, KLRG1, WT1, SHISA3, CXCL10, LMO2, NPTX2, POU4F2, RFX4, HIC1, VSIG2, NPAS1, DDN, EFNA2, PAX3, ECEL1,
LHX9, DLX1, PXDN, CEBPA, DOC2B, GSC, FOXF2, GRID1, BARHL1, LMX1A, HOXD12, BDNF, POU3F2, CYP26B1, OTX2, GLIS3, TFAP2C, MELTF, CUX2, TBX21, PPP1R1B, HOXC13, ZBTB7C, GATA6, LRP2,
GATA5, CASZ1, DLX5, ATOH8, UNC5A, LHX3, RUNX3, GSX2, PKNOX2, ZBTB16, OTX1, BCL11B, PRKRA, GDF15, LHX1, C1QTNF1, ID4, MLF2, IRX5, NR2E1, NTN1, MSX2, SIX2, WNT6, FEV,
BARX2, SCN4B, SIX3, CBFA2T3, POU3F1, FGF3, ALDH1A2, LGALS12, PSD2, NGFR, LYPD6B, TAL1, PPARG, TBX4, FOXG1, NPAS2, GLI2, SYT2, HRK, ST8SIA2, IRX1, EFNA5, DLL4, BHLHE22, SLC30A3,
MN1, IRF8, NXPH4, HOXB3, FA2H, LMO1, CDKN1C, ZFHX3, CACNA2D3, HOXC10, GRM4, CCN2, SP9, HES5, ISL2, KCNH4, CDKN1A, ESRRG, NCOA3, IGSF21, HMX3, ZIC1, HOXB6, GJB2, CRTAC1,
LHX5, NR5A2, CDK5R2, HLX, HMX1, TBX3, PLXND1, OBSCN, NPTX1, FIBCD1, RSPO1, DLX6, IGF2, TLX3, GRIN2C, GADD45G, FST, COL2A1, SATB2, PHOX2B, RET, EBF1, SOAT2, HOXC6, KCNK12,
LGALSL, CDH22, ADRA2B, WNT2B, FOXD2, HOXA5, NR2F2, MGAT5B, HOXB5, PITX1, EBF2, FEZF2, HOXC8, ADRB1, NPAS4, HHAT, CDH4, DMBX1, MEIS1, SOX9, RORA, IRF4, DMRT3, TLX1, BCAN,
MOCOS, BMP8A, NFIX, DLEC1, CAMK2B, NOG, HOXB7, VSX2, NELL2, GATD3, SALL3, WNT7B, DHX15, ACTA1, COL13A1, HAND1, OSER1, ANKRD33B
